Organism: Rattus norvegicus
Source: Gene Ontology annotations
Aspect: biological process
Evidence codes: ISO sequence orthology

Genes annotated directly (1):
- Spg11 (SPG11 vesicle trafficking associated, spatacsin): acts upstream of or within, ISO

GO term: phagosome-lysosome fusion involved in apoptotic cell clearance
The creation of a phagolysosome from a phagosome and a lysosome as a part of apoptotic cell clearance.
Identifier: GO:0090389
Parent terms: is a phagosome-lysosome fusion; part of phagolysosome assembly involved in apoptotic cell clearance
